hydroxymethylbilane synthase activity
Saccharomyces cerevisiae S288C, Gene Ontology annotations

Catalysis of the reaction: H2O + 4 porphobilinogen = hydroxymethylbilane + 4 NH4.

Identifier: GO:0004418
Parent terms: is a transferase activity, transferring alkyl or aryl (other than methyl) groups
Aspect: molecular function
Evidence codes: IBA biological aspect of ancestor; IEA electronic annotation; IMP mutant phenotype; RCA reviewed computational analysis

Genes annotated directly (1):
- HEM3 (hydroxymethylbilane synthase): enables, IMP PMID:1508149; IMP PMID:323256; IEA; IBA; 2 more
